succinate-semialdehyde dehydrogenase (NAD+) activity
Xenopus tropicalis, Gene Ontology annotations

Catalysis of the reaction: succinate semialdehyde + NAD+ + H2O = succinate + NADH + H+.

Identifier: GO:0004777
Parent terms: is a aldehyde dehydrogenase (NAD+) activity; is a succinate-semialdehyde dehydrogenase [NAD(P)+] activity
Aspect: molecular function
Evidence codes: IBA biological aspect of ancestor; IEA electronic annotation

Genes annotated directly (1):
- aldh5a1 (aldehyde dehydrogenase 5 family member A1): enables, IEA; IBA
